# epididymis hypoplasia

Organism: Mus musculus
Source: Mouse Genome Informatics, Mammalian Phenotype annotations of single-gene genotypes

decrease in the number of normal cells in normal arrangement in the epididymis, typically resulting in decreased size

Genes whose perturbation gives this phenotype (4):
- Fgf9 (fibroblast growth factor 9): Fgf9<tm1Dor>/Fgf9<tm1Dor> PMID:11290325
- Ggt1 (gamma-glutamyltransferase 1): Ggt1<tm1Zuk>/Ggt1<tm1Zuk> PMID:11089562
- Lgr4 (leucine-rich repeat-containing G protein-coupled receptor 4): Lgr4<Gt(pGT0TMpfs)1Wcs>/Lgr4<Gt(pGT0TMpfs)1Wcs> PMID:16406039
- Lhcgr (luteinizing hormone/choriogonadotropin receptor): Lhcgr<tm1Hht>/Lhcgr<tm1Hht> PMID:11145748; Lhcgr<tm1Zmlei>/Lhcgr<tm1Zmlei> PMID:11145749

Identifier: MP:0004932
Synonyms: hypoplastic epididymis
Parent terms: is a small epididymis
